# Gabriele-de Vries syndrome

Organism: Danio rerio
Source: Alliance of Genome Resources disease annotations
Evidence codes: IEA electronic annotation

An autosomal dominant intellectual developmental disorder characterized by delayed psychomotor development, variable cognitive impairment, often with behavioral problems, feeding problems, some movement abnormalities, and dysmorphic facial features that has material basis in heterozygous mutation in the YY1 gene on chromosome 14q32.

Associated genes (2):
- yy1a (YY1 transcription factor a): implicated via orthology, IEA based on YY1 (Hsa)
- yy1b (YY1 transcription factor b): implicated via orthology, IEA based on YY1 (Hsa)

Identifier: DOID:0070802
Synonyms: GADEVS; YY1-RELATED CONDITION
Parent terms: is a autosomal dominant intellectual developmental disorder; is a syndrome
